Organism: Homo sapiens
Source: Harmonizome dataset PFOCR Pathway Figure Associations 2024
Set type: pathway
Association: protein-pathway associations extracted from figures in published literature
Measurement: association by literature curation

Genes (13):
- RASGRF2 (Ras protein specific guanine nucleotide releasing factor 2)
- KCNN2 (potassium calcium-activated channel subfamily N member 2)
- MAP2K5 (mitogen-activated protein kinase kinase 5)
- ANKRD1 (ankyrin repeat domain 1)
- DAD1 (defender against cell death 1)
- KCNQ5 (potassium voltage-gated channel subfamily Q member 5)
- RRAS (RAS related)
- OPTN (optineurin)
- SOX5 (SRY-box transcription factor 5)
- CTNND2 (catenin delta 2)
- SPARC (secreted protein acidic and cysteine rich)
- NOD1 (nucleotide binding oligomerization domain containing 1)
- PACRG (parkin coregulated)

Gene list: PMC3194179__F4
Ingenuity Pathway Analysis identified NFKB as the Top Network signaling Hub where the shaded shapes indicate the candidate genes from the present study (Pathway Figure Optical Character Recognition, )
Study: PMC3194179
Link: https://pfocr.wikipathways.org/figures/PMC3194179__F4.html
